MIR9-1HG (Homo sapiens): relations recorded in MSigDB transcription factor motif sets

MIR9-1HG has its expression controlled by ALX1; ATF4; CREB1; E4F1; ESR1; GATA4; GCM1; HNF1A; HOXA4; HOXA5; KLF12; LEF1; MAFG; MAZ; MECOM; MEIS1; NFE2L1; NKX2-1; NR6A1; PAX4; PITX2; POU2F1; REPIN1; SMAD3; TCF12.
MIR9-1HG has its expression controlled by TFAP4; TRAF4; VSX1; ZHX2.